OSC-20
Homo sapiens, Harmonizome dataset Sanger Dependency Map Cancer Cell Line Proteomics

cell line derived from -666 (Catalogue of Somatic Mutations In Cancer)

Link: https://cellmodelpassports.sanger.ac.uk/passports/SIDM00565
Set type: cell line
Association: gene-cell line associations by differential expression of genes across cell lines
Measurement: protein expression by mass spectrometry

Higher abundance (98):
TXNRD2 SLC25A1 INTS4 PI4K2B SDF2L1 LOC105375028 ENDOG KRT13 ERAP2 CS GRB7 DNAJC11 MAGEA4 PITRM1 DCUN1D5 MRPS5 SCUBE1 OGDH STX17 CLPTM1L PTRH1 COX7A2 GOLGB1 TOR2A TMTC3
TOR1A WAPL TMEM123 CD47 CEPT1 SLC1A3 PPIC TMCO1 TYSND1 TBCE IDH3B STARD9 FURIN MYO1B NECAP1 LMAN2 NR2C2 F3 EBNA1BP2 KRT80 PTPN1 STIM1 KRT72 CRTC2 SVIL
ERC2 MRPL53 DYNLL1P7 ACSL3 STAM2 ATAD1 FAM169A PTGES2 SLC27A1 MRPL51 WWC1 ZBTB48 KTN1 EHHADH SFXN1 SURF6 FAF2 HSD17B12 ACTG1P22 NAP1L5 KIAA1671 IDH3G OGDHL BRIX1 TCOF1
MT-CO2 RNASEH2B HM13 ERP44 SOD1 AGTRAP COMT FASTKD4 MED15 COX7C MRPL41 RABL3 HERPUD2 MRRF SOD2 KRT17 LMOD1 REXO4 YAP1 BCL2L13 SCCPDH LIMD1 WDR48

Lower abundance (99):
ACAA2, ADSL, APIP, ARMC6, BAG4, BAP1, BRD8, CD55, CFAP47, CHD2, CNOT2, COG1, DDB2, DHX38, DLGAP5, DNAJC15, DNAJC8, DNASE1L1, DUSP23, DYNLT1, EXOC2, EXOC8, GATAD2B, GGPS1, GINS2,
GINS3, GNE, GPR180, GRWD1, GTF2A1, HNRNPA1, IFRD2, IFT88, IKBKG, INSR, ITPK1, IWS1, KIF13B, KLHL40, KTI12, LOC100422168, LOC105378547, LTV1, MAZ, MFSD6, MKRN2, MMP3, MTRF1, MYH1, NAE1,
NELFE, NME7, NPEPL1, NUSAP1, OSBPL11, OXNAD1, PAPOLA, PATZ1, PDCL, PHF3, PLEKHA1, PLEKHF2, PNISR, PPP4C, PRIM2, PSPH, PSTPIP2, PUS7, RAB42, RAC3, RBM33, RFX1, RING1, RNF126, RNMT,
SART3, SEMA3C, SETD7, SNRPC, SPATA16, SSB, SSU72, STK38, SUGP2, TAB2, TCEA1, TCEAL3, TIA1, TIMELESS, TKFC, TRBV7-1, TXN2, UBE2S, UBE2V2, UBE3A, UPF2, VIS1, ZFP91, ZNF24
